GO term: transmembrane receptor protein tyrosine phosphatase activity
Species: Gallus gallus
Database: Gene Ontology annotations
Description: Combining with a signal and transmitting the signal from one side of the membrane to the other to initiate a change in cell activity by catalysis of the reaction: protein tyrosine phosphate + H2O = protein tyrosine + phosphate.
Identifier: GO:0005001
Parent terms: is a protein tyrosine phosphatase activity; is a transmembrane receptor protein phosphatase activity
Aspect: molecular function
Evidence codes: IEA electronic annotation

Genes annotated directly (3):
- PTPN6 (protein tyrosine phosphatase non-receptor type 6): enables, IEA
- PTPRC (protein tyrosine phosphatase, receptor type C): enables, IEA
- PTPRT (protein tyrosine phosphatase, receptor type T): enables, IEA
